MP_DELAYED_CRANIAL_SUTURE_CLOSURE
Mus musculus, MSigDB 2026.2.Mm, Mammalian Phenotype Ontology

late onset of closure of one or more of the joints (sutures) between the bones of the skull

Exact source: MP:0010743

Members (14):
- Ibsp (integrin binding sialoprotein)
- Fgfr2 (fibroblast growth factor receptor 2)
- Mettl5 (methyltransferase 5, N6-adenosine)
- Fgfrl1 (fibroblast growth factor receptor-like 1)
- Thra (thyroid hormone receptor alpha)
- Alkbh1 (alkB homolog 1, histone H2A dioxygenase)
- Kat6b (K(lysine) acetyltransferase 6B)
- Arb2a (ARB2 cotranscriptional regulator A)
- Runx2 (runt related transcription factor 2)
- Fgf18 (fibroblast growth factor 18)
- Sik3 (SIK family kinase 3)
- Lrp6 (low density lipoprotein receptor-related protein 6)
- Dlx5 (distal-less homeobox 5)
- Foxn3 (forkhead box N3)
